chr10 112299612 112299690
Homo sapiens, miEAA, miRBase Cluster precursor

microRNAs (2):
- hsa-mir-6715a
- hsa-mir-6715b
